Compound: PD137119
Species: Homo sapiens
Database: Probes & Drugs

Targets (4):
- EGFR (epidermal growth factor receptor): covalent; biochemical pActivity 7.64; cellular pActivity 7.82
- ERBB2 (erb-b2 receptor tyrosine kinase 2): covalent; biochemical pActivity 7.7; cellular pActivity 7.7
- ERBB4 (erb-b2 receptor tyrosine kinase 4): covalent; biochemical pActivity 8.0; cellular pActivity 8.0
- JAK3 (Janus kinase 3): cellular pActivity 5.43
